GO term: low-density lipoprotein particle clearance
Species: Bos taurus
Database: Gene Ontology annotations
Description: The process in which a low-density lipoprotein particle is removed from the blood via receptor-mediated endocytosis and its constituent parts degraded.
Identifier: GO:0034383
Synonyms: LDL clearance
Parent terms: is a plasma lipoprotein particle clearance
Aspect: biological process
Evidence codes: IBA biological aspect of ancestor; IEA electronic annotation; ISS sequence or structural similarity

Genes annotated directly (4):
- LOC518526 (CD36 molecule (thrombospondin receptor)): involved in, IBA
- CD36 (CD36 molecule (CD36 blood group)): involved in, IBA
- DGAT2 (diacylglycerol O-acyltransferase 2): involved in, ISS
- ADIPOQ (adiponectin, C1Q and collagen domain containing): involved in, ISS

Genes annotated directly: involved in, IEA (4):
APOB, EHD1, LDLR, SCARB1
